Uncharacterized-16 iModulon
Pseudomonas aeruginosa PAO1, iModulonDB, dataset precise364

Category: Uncharacterized
Method: independent component analysis of an RNA expression compendium
Expression variance explained: 0.05%

Member genes:
- PA0160: hypothetical protein
- PA0200: hypothetical protein [Function unknown]
- PA0326: ABC transporter ATP-binding protein [Amino acid transport and metabolism]
- PA0442: hypothetical protein
- PA0493: acetyl-CoA carboxylase biotin carboxyl carrier protein subunit [Lipid transport and metabolism]
- PA0526: hypothetical protein
- PA0553: hypothetical protein
- dnaG (PA0577): DNA primase [Replication, recombination and repair]
- PA0627: hypothetical protein [Function unknown]
- PA0712: hypothetical protein [Function unknown]
- PA0941: hypothetical protein [Post-translational modification, protein turnover,and chaperones]
- purN (PA0944): phosphoribosylglycinamide formyltransferase [Nucleotide transport and metabolism]
- PA0986: hypothetical protein [Replication, recombination and repair]
- PA1230: hypothetical protein [Function unknown]
- PA1332: hypothetical protein
- PA1394: hypothetical protein
- PA1414: hypothetical protein
- PA1541: drug efflux transporter [Inorganic ion transport and metabolism]
- ccoQ2 (PA1555.1): cytochrome C oxidase cbb3-type subunit CcoQ [Post-translational modification, protein turnover,and chaperones]
- PA1571: hypothetical protein
- kdpF (PA1632): potassium-transporting ATPase subunit F
- PA1882: transporter [Intracellular trafficking, secretion, and vesicular transport]
- pqqA (PA1985): coenzyme PQQ synthesis protein A
- PA2183: hypothetical protein [Function unknown]
- PA2358: hypothetical protein
- PA2460: hypothetical protein [Intracellular trafficking, secretion, and vesicular transport]
- xylY (PA2517): toluate 1,2-dioxygenase subunit beta [Secondary metabolites biosynthesis, transport, and catabolism]
- xylS (PA2519): transcriptional regulator XylS [Transcription]
- cspD (PA2622): cold-shock protein CspD [Transcription]
- PA2703: hypothetical protein
- PA2763: hypothetical protein
- PA2763a: hypothetical protein
- PA2935: hypothetical protein
- PA3031: hypothetical protein [Function unknown]
- PA3231: hypothetical protein [Function unknown]
- PA3410: ECF subfamily sigma-70 factor [Transcription]
- PA3411: hypothetical protein
- PA3510: hypothetical protein [Carbohydrate transport and metabolism]
- PA3601: 50S ribosomal protein L31 type B [Translation, ribosomal structure and biogenesis]
- PA3661: hypothetical protein
- PA3865a: hypothetical protein
- PA3990: hypothetical protein [Function unknown]
- PA4077: transcriptional regulator [Transcription]
- hpcD (PA4125): 5-carboxymethyl-2-hydroxymuconate isomerase [Amino acid transport and metabolism]
- PA4346: hypothetical protein
- PA4377: hypothetical protein
- PA4724.1: hypothetical protein [Function unknown]
- PA4817: hypothetical protein [Function unknown]
- rpmG (PA5315): 50S ribosomal protein L33 [Translation, ribosomal structure and biogenesis]
